Set: mitochondrial translation (GO:0032543)
Species: Caenorhabditis elegans
Database: WormEnrichr library GO Biological Process GeneRIF Predicted zscore
Set type: genes predicted for the term from their co-expression with genes already linked to it

Genes (200):
let-716, eelo-2, xbx-5, egl-44, klp-4, ncx-2, eat-6, slc-25A37, M01F1.4, Y15E3A.4, gop-1, agef-1, F32B5.6, R07E3.1, myrf-1, F46B6.6, let-630, fbxl-3, fask-1, adss-1, C34B4.2, F46F11.1, lact-3, mrps-18C, pezo-1,
hmgs-1, nfs-1, prk-1, gmps-1, clu-1, nog-1, F46G10.2, tax-6, Y54E10A.11, AC8.3, wdfy-3, cps-6, Y70G10A.3, ndnf-1, pgm-2, tag-151, ztf-17, ncr-1, F28C1.3, F32B5.7, pld-1, iars-2, mrp-1, F45F2.9, mars-1,
lin-59, T14B4.1, Y45F10D.7, haf-7, K02D10.1, unc-14, fbxa-10, rskn-2, C28H8.3, exc-5, gdh-1, fbxa-166, adt-2, nhr-5, mma-1, K04C2.2, azin-1, trpp-8, ttc-37, vars-1, gon-1, dapk-1, srap-1, R144.12, alh-3,
tomm-70, got-1.2, C44H9.5, nhr-85, alkb-8, K10C3.5, haf-4, mrps-30, ndx-7, F47G3.1, ifb-2, mrps-26, dap-3, rde-1, pry-1, mrpl-4, C53A5.13, F59E12.6, camt-1, dnbp-1, ZK121.2, mtm-1, F52C9.3, lst-6, egl-8,
cox-15, daf-4, ears-1, egl-10, abcf-3, gas-1, R119.3, F17C8.9, ZC190.4, lfe-2, trd-1, kcc-2, byn-1, coq-1, uso-1, C05D11.1, pes-7, esyt-2, gpd-2, ceh-18, mca-3, tps-1, Y46E12BL.2, K02F3.2, snf-3,
rpoa-1, rha-2, nep-2, phkb-1, glt-4, mgl-2, F54D5.7, C04E12.4, haf-9, drh-2, kdin-1, Y71G10AR.4, hir-1, AC8.10, arx-1, arc-1, fzo-1, pde-6, akap-1, tub-2, F59E12.16, rbc-1, ddb-1, pitr-1, Y54F10AM.8,
F30F8.9, plc-4, hda-4, nkb-1, hif-1, acy-3, puf-12, ampd-1, pan-1, coq-2, F09B12.3, mrpl-22, gfrl-1, dhs-24, gcy-28, madf-9, ipgm-1, cyk-3, Y116A8C.27, ace-2, phka-1, F09E5.10, iars-1, gcn-1, R05D3.12,
nol-6, Y37E3.17, mrpl-50, srlf-32, gon-2, F43E2.1, gfm-1, sir-2.2, klf-1, trak-1, vps-11, mrps-27, catp-6, dhcr-24, nhl-1, dis-3, dcaf-1, dars-2, hsp-75, nhr-45, mrp-2, lars-1, acl-11, ddl-3, vps-8
